Gene list: Increased Circulating Creatine Kinase Level MP:0010090
Species: Mus musculus
Database: Enrichr library MGI Mammalian Phenotype Level 4 2024
Set type: genes associated with a phenotype
Resource: http://www.informatics.jax.org/

Genes (60):
- Zmpste24 (zinc metallopeptidase, STE24)
- Sptbn2 (spectrin beta, non-erythrocytic 2)
- Dmd (dystrophin, muscular dystrophy)
- Prkaa2 (protein kinase, AMP-activated, alpha 2 catalytic subunit)
- Itgb6 (integrin beta 6)
- Pdia4 (protein disulfide isomerase associated 4)
- Barx2 (BarH-like homeobox 2)
- Sync (syncoilin)
- Cav3 (caveolin 3)
- Rnf168 (ring finger protein 168)
- Cul9 (cullin 9)
- Large1 (LARGE xylosyl- and glucuronyltransferase 1)
- Sgcg (sarcoglycan, gamma (dystrophin-associated glycoprotein))
- Ghr (growth hormone receptor)
- Trpm1 (transient receptor potential cation channel, subfamily M, member 1)
- Slc28a3 (solute carrier family 28 (sodium-coupled nucleoside transporter), member 3)
- Immt (inner membrane protein, mitochondrial)
- Capn3 (calpain 3)
- Cst6 (cystatin E/M)
- Irf6 (interferon regulatory factor 6)
- Lmna (lamin A)
- C1qtnf3 (C1q and tumor necrosis factor related protein 3)
- Stmn2 (stathmin-like 2)
- Pitpnc1 (phosphatidylinositol transfer protein, cytoplasmic 1)
- Lrrk1 (leucine-rich repeat kinase 1)
- Epb41 (erythrocyte membrane protein band 4.1)
- Nos3 (nitric oxide synthase 3, endothelial cell)
- Lrig3 (leucine-rich repeats and immunoglobulin-like domains 3)
- Birc6 (baculoviral IAP repeat-containing 6)
- Ascl5 (achaete-scute family bHLH transcription factor 5)
- Asah1 (N-acylsphingosine amidohydrolase 1)
- Slc38a7 (solute carrier family 38, member 7)
- Ano5 (anoctamin 5)
- Ap4e1 (adaptor-related protein complex AP-4, epsilon 1)
- Ighmbp2 (immunoglobulin mu DNA binding protein 2)
- Gbe1 (1,4-alpha-glucan branching enzyme 1)
- Fkrp (fukutin related protein)
- Itga7 (integrin alpha 7)
- Fcrl2 (Fc receptor like 2)
- Adcy1 (adenylate cyclase 1)
- Niban1 (niban apoptosis regulator 1)
- Ptprm (protein tyrosine phosphatase receptor type M)
- Sirt3 (sirtuin 3)
- Tcf20 (transcription factor 20)
- Col4a1 (collagen, type IV, alpha 1)
- Agl (amylo-1,6-glucosidase, 4-alpha-glucanotransferase)
- Epc1 (enhancer of polycomb homolog 1)
- Sgca (sarcoglycan, alpha (dystrophin-associated glycoprotein))
- Trub1 (TruB pseudouridine (psi) synthase family member 1)
- Sgcd (sarcoglycan, delta (dystrophin-associated glycoprotein))
- Dysf (dysferlin)
- Sbsn (suprabasin)
- Rnf208 (ring finger protein 208)
- Rps2 (ribosomal protein S2)
- Zdhhc13 (zinc finger, DHHC domain containing 13)
- Bbs4 (Bardet-Biedl syndrome 4)
- Stim1 (stromal interaction molecule 1)
- Spred1 (sprouty protein with EVH-1 domain 1, related sequence)
- Mxra7 (matrix-remodelling associated 7)
- Ubxn10 (UBX domain protein 10)
